Organism: Homo sapiens
Source: Harmonizome dataset GWASdb SNP-Phenotype Associations
Set type: phenotype
Association: gene-phenotype associations by manual GWAS curation
Measurement: genetic association by data aggregation from genome-wide association and other genetic association studies

Genes (365):
HLA-DRA, IL23R, STAT4, TSBP1, LPP, ATG16L1, NOTCH4, TNXB, BLTP1, OTUD3, ATXN2, ITGAM, HLA-DPA1, ERBB3, BAG6, TAP2, MCCD1, CARINH, HLA-F-AS1, EHMT2, CLEC16A, HLA-DMB, C2, NAA25, CD58,
NKX2-3, ETS1, CTSH, HLA-DQA2, HLA-DQB2, HLA-DRB4, IL13, EVI5, TAGAP, ZGPAT, CFB, TRAF1, TNFRSF1A, TNFSF14, AHI1, TNPO3, LACC1, BTNL2, PUS10, TNIP1, HLA-DQA1, TNFAIP3, GSDMB, CEP43, MST1,
MMEL1, BACH2, GLIS3, ANKRD55, CD86, SIRPG, IL2RA, HLA-DMA, CCR6, CD69, IFIH1, PRKD2, CYP24A1, METTL1, CDSN, PSORS1C1, POU5F1, CTLA4, CBLB, STAT3, SP140, PTPN2, TNFSF15, TCF19, SLC30A7,
KIF1B, BANK1, RNF5, BRD2, NCOA5, SPRED2, PPT2, CDKAL1, ZMIZ1, STAT2, LOC100506459, ITLN1, JAZF1, INAVA, ATXN2L, AGAP2, HORMAD2, SBNO2, DHX16, ICOSLG, AGER, TIMMDC1, MALT1, CD247, CD6,
IGF2, PHRF1, DKKL1, MAPK1, ZNF767P, SKAP2, ICOS, RNASEL, HLA-DPB1, PXK, PLEK, PVT1, ARHGAP31, CD40, CLECL1, CD226, SPATA2, MPV17L2, MERTK, C6orf15, ADAD1, SLC15A2, UBASH3A, BATF, CIMAP1B,
IL7R, CTNNA3, MLANA, ZFP90, LOC100506047, SLC44A4, IL17REL, MACIR, FAM107A, HLA-F, RPS6KB1, KCNMA1, ZBTB46, MANBA, SOX5, PRRC2A, HSPA1L, WHR1, MGAT5, EPS15L1, SKIC2, HCG22, HACE1, PRKRA, SPEF2,
LOC100294145, NELFE, SAE1, AK5, SUMF1, MSH5, MPHOSPH9, MYNN, SNHG28, TMEM39A, CLSTN2, SYK, GRB10, ARHGEF10, GPC5, PVR, ZNF433, KIF21B, VAV2, TRIM31, KANK1, MUCL3, LINC01551, ASAP1, PDZRN4,
CSMD1, LEKR1, NDFIP1, DNAJB11, RAPGEF5, RPL5, RREB1, RELN, FCRL3, NRXN1, MOG, C1GALT1, ALPK2, TRIM2, EGFL6, CHST12, PLCL2, NLRP11, CARMIL1, SLC24A3, TIAM1, TOGARAM2, TLL1, PCSK5, YWHAG,
MET, AXDND1, OPCML, TG, KPNB1, IL12A, LOC100506023, NCKAP5, GPR75-ASB3, SAMD12, VTI1A, POPDC3, POU2F3, FHIT, DDX39B, IMMP2L, HSDL1, ETV6, CDH18, PCDH7, DYSF, DIPK1A, ELMO1, ERBB4, PHACTR2,
HS6ST3, TRIM10, HDAC9, SDCBP2, NXN, TBC1D4, CLDN14, RNF213, PARD3B, TNKS, SMAD3, EFNA5, APBB1IP, MCTP2, CNDP2, GRM7, DGKQ, DPPA2, PKIA, HEMK1, RBMS3, CCHCR1, MAML3, GATC, CYFIP1,
NKAIN2, ALDH1A2, EVA1A, HSD17B2, CD300A, ZNF423, NSD1, CASK, COL27A1, SLIT3, NPHS2, DENND1A, ERG, TGFBR3, LRRC4C, PSORS1C2, ANKRD26P3, GRIK1, NRG1, GALNT17, CTNND2, STX8, E2F5, MAGEB10, TNP2,
RBFOX1, TRAPPC9, ST6GALNAC3, LOC388210, CACNA2D1, CPVL, MUC22, PTCHD1-AS, CPE, KSR2, ARHGEF12, CADM2, MUC21, SYN3, ZBTB20, CRACD, CPNE4, AACS, RIN2, BABAM2, ARHGEF3, TRIM26, ASB3, APOM, DNAAF4,
A2ML1, PLXNA2, CNTN6, ROBO2, OSBP2, NCF4, IL6, EPHA6, SFSWAP, LOC158435, RPS6KA1, ARHGAP17, PPP3CA, ZFP69, IL7, RAB3B, HNRNPLL, RRP1B, ALK, ARMC9, GFI1, AGBL1, KDM4C, TSPAN16, IRAK2,
GRIK4, GIMAP1-GIMAP5, DSCAML1, NOL10, TENM4, CENPM, AGPAT1, CHODL, RSPO2, NPAS3, C1QB, SUSD3, DOCK2, SORBS2, CADPS2, FBXO32, USP8, HPGDS, DNM3, LRRK1, UNC5B, PTGER3, CTNNA2, ICAM3, PDZD2,
CDH11, TTYH2, IL12RB2, HAPLN1, COL25A1, PAK5, TAFA1, MXD1, HDGFL3, DIAPH1, CYB5B, LOC440600, KLRB1, DSCAM, STK39

Gene set: diaphyseal sclerosis
An elevation in bone density in one or more diaphyses. Sclerosis is normally detected on a radiograph as an area of increased opacity. (Human Phenotype Ontology, HP_0003034)
Link: http://jjwanglab.org/gwasdb/gwasdb2/gwasdb2/go_trait/HP:0003034
